Organism: Homo sapiens
Source: GenCC gene-disease validity submissions

Genes (1):
- EXOC6B (exocyst complex component 6B): strong (autosomal recessive, PanelApp Australia) PMID:26669664 PMID:30284759

Disease: spondyloepimetaphyseal dysplasia with joint laxity
Identifier: MONDO:0019675
